Organism: Mus musculus
Source: MSigDB 2026.2.Mm, Mammalian Phenotype Ontology

Members (60):
Adam7, Adcy10, Adgrg2, Akap4, Ap1g1, Armc12, Atp1a4, Best1, Cabs1, Cby3, Ccdc181, Cep70, Cfap206, Cfap43, Cfap44, Cfap47, Cfap57, Cfap61, Cfap65, Cibar1, Csnk2a2, Ddhd1, Dnah2, Dnah8, Drc1,
Egr4, Emc10, Eno4, Fbxo24, Foxi1, Fshr, Ggnbp1, Gk2, Gpx4, Gykl1, Herc4, Hipk4, Lrp8, Misfa, Mns1, Odf2, Pla2g3, Qrich2, Rimbp3, Rnf133, Septin12, Septin4, Slc22a14, Slc26a8, Spag16,
Spink2, Sypl1, Taf7l, Tex46, Tmem225, Ttc21a, Tulp2, Vdac3, Zdhhc19, Zfp42

Set: MP_KINKED_SPERM_FLAGELLUM
a sharp bend or zigzag in the sperm tail
Exact source: MP:0009237
